Organism: Homo sapiens
Source: Enrichr library DSigDB
Set type: genes related to a drug: targets, kinase assay hits, perturbation signatures and literature links
Resource: http://tanlab.ucdenver.edu/DSigDB/DSigDBv1.0/

Genes (41):
IL10, ABCA1, NELFCD, CYP19A1, ABCC2, IL5, SERPINA1, ADRB2, SLC26A1, IL13, CHST2, CDT1, IL1B, IDH1, TNFRSF10B, GSTK1, TDP1, AR, TXN, HCRTR1, CD86, NR1H4, PRDX5, ATXN2, IL6,
IL4, OPTN, TNF, MDM2, SMAD3, CFTR, PPARG, DECR1, MPO, GLI2, VDR, SLC7A1, IL27, GPX1, MDM4, IGHV3-16

Gene set: 1-chloro-2,4-dinitrobenzene BOSS
